Organism: Homo sapiens
Source: ChEA3 tissue library, retina
Content: genes co-expressed with the factor in samples of this tissue

Co-expressed genes (300):
ZFP37, LZTFL1, EFCAB7, OSGEPL1, ZNF214, YAE1, ELMOD2, ZBTB10, ZNF10, ZSCAN26, ANKRD49, ZNF140, ZBTB26, THAP9, ZNF502, ZNF454, ZNF84, AASDH, C9orf72, ZNF22, LZIC, ZFYVE16, ZBED8L, SF3B1, ZBTB41,
ZKSCAN7, CCNT2, SEPSECS, METTL14, ZNF322, TRAPPC11, ZBTB5, LYSMD1, ZMYM2, MINDY3, ZNF879, PURG, RP11-611L7.2, KLHL7, MTERF2, PPIEL, ZNF197, TSTD2, AC125232.1, KMT5B, SAMTOR, ZFP2, STOX2, TNKS, ZNF138,
MED23, CREB1, ZBED8, MAB21L1, USPL1, TMEM168, MAP4K3, EIF4A2, MIER3, RP4-777O23.3, ZNF3, MATR3, CSRNP3, RFX3, PHIP, WDR33, TRIM13, CDH12P2, THAP2, FAM184A, CASD1, CRBN, TOP2B, TRMT13, TRIM24,
ASTE1, WDR48, ZFP62, MED7, ING3, ZNF436, GPM6A, CRACD, COG3, SETDB1, MEIS1, STON1, RP4-665N4.4, GTF2I, RMND5A, NSD3, RP11-562I5.1, DCTN4, SATB1, CXXC4, SMARCA5, RP4-635E18.9, NAA16, NR2C1, MSANTD4,
TTC21B, EPC2, SOX4, SSBP2, PCDHB3, MAPK8, CAND1, NSUN7, RPL12P30, MTF2, CGGBP1, ZNF704, STAG1, CBLB, PANK3, SENP7, ARL5B, ZSCAN21, PPP4R3B, RCOR3, YTHDC1, TMEM218, UBR5, PGAP1, ZBTB18,
RSBN1, RP11-3B12.4, ZNF572, CYP2R1, GTF2IRD2B, SECISBP2, CEP68, RCHY1, IQCB1, RP11-488L18.6, NR2E1, PPWD1, WDR19, ZNF32, SMARCAD1, CYP7B1, KIDINS220, RPL7, C2CD5, TFDP2, SPAST, TIA1, CLK1, ATF7IP, ZMYM5,
CETN3, ZNF12, PUM2, LGR4, LAMTOR3, PDIK1L, ZNF184, ZNF596, ANKRA2, ZNF655, PTPRZ1, PCDHB15, ZSCAN9, GPHRB, DPY19L2, RBPJ, ADGRL3, MAP3K7, MYCL, OGA, SLC25A36, TADA1, ZBED5, NPY1R, BCLAF1,
MSL2, FZD3, NEUROG2, NRARP, ANAPC4, MACO1, CPSF6, MIOS, PROKR1, NWD2, RBM12B, SP3, TRDMT1, N4BP2, WDR35, ADGRL2, NSUN6, PNISR, REPS1, CREBZF, SORCS1, BHLHE22, EIF3EP1, DMTF1, ZNF300,
ZNF251, ZBTB39, EMSY, TTC14, SLC35A1, RBM4B, P2RY1, DCLRE1A, PTPRD, HECTD2, TTC23L, SNCAIP, TRAM1L1, LCORL, CCDC14, RCBTB2, TMTC4, VTA1, MARCHF8, TMEM260, ACRBP, ZNF518B, COMMD3, GNPDA2, SLC25A27,
REV1, GRIP1, AKAP7, MRPS31, DNALI1, LRRTM2, PLPP5, TMEM216, U2SURP, USP47, PIGF, ZNF721, DCP2, ZNF518A, AIF1L, CCDC174, MYB, LHX9, CERS6, KIAA1958, COMMD2, ASCL1, ADGRA3, DLL1, ILDR2,
SRPK2, GAS1, PMS1, SOX2, ACTR8, STX18, JMY, UBE2D1, UBXN7, RORB, RPS4XP16, CAPN7, SLCO5A1, RNF122, RBBP4, PHF20L1, NKTR, ZNF354C, CHD7, RP11-213G2.3, HNRNPLL, DENND11, KBTBD6, TRIM71, HSF2,
C1QTNF3-AMACR, AKT3, ZNF117, PRDM13, ZFP69, PCM1, ING4, SPIN1, C8orf44, MATCAP2, NAALAD2, BEND7, PAG1, FNBP1L, TMEM170B, SOS2, LRP6, RBAK, THSD7A, ZNF608, FZD5, FAM184B, PLPPR1, PRUNE1, ZNF248

Transcription factor: ZNF189 (zinc finger protein 189)
